regulation of neutrophil migration
Gallus gallus, Gene Ontology annotations

Any process that modulates the frequency, rate or extent of neutrophil migration.

Identifier: GO:1902622
Parent terms: is a regulation of leukocyte migration
Regulates: regulates neutrophil migration
Child terms with annotated genes: regulation of neutrophil chemotaxis (14); negative regulation of neutrophil migration (2); positive regulation of neutrophil migration (13); regulation of neutrophil extravasation (4)
Aspect: biological process
Evidence codes: IBA biological aspect of ancestor

Genes annotated directly (1):
- RAC2 (ras-related C3 botulinum toxin substrate 2 (rho family, small GTP binding protein Rac2)): involved in, IBA

Further genes annotated to more specific terms (18):
- RAC1 (ras-related C3 botulinum toxin substrate 1 (rho family, small GTP binding protein Rac1))
- JAM3 (junctional adhesion molecule 3)
- CD99 (CD99 molecule (D blood group))
- MPP1 (membrane palmitoylated protein 1)
- XG (Xg glycoprotein)
- TNFAIP6 (TNF alpha induced protein 6)
- ADAM8 (ADAM metallopeptidase domain 8)
- CD74 (CD74 molecule)
- SLIT2 (slit guidance ligand 2)
- BST1 (bone marrow stromal cell antigen 1)
- C1QBP (complement C1q binding protein)
- NCKAP1L (NCK associated protein 1 like)
- FUT4 (fucosyltransferase 4)
- DNM1L (dynamin 1 like)
- MCU (mitochondrial calcium uniporter)
- RIPOR2 (RHO family interacting cell polarization regulator 2)
- DAPK2 (death associated protein kinase 2)
- MOSPD2 (motile sperm domain containing 2)
